Main olfactory bulb
Mus musculus, Enrichr library Allen Brain Atlas

Set type: genes expressed above or below the brain average in a brain structure
Resource: http://www.brain-map.org/

Up-regulated or higher (301):
Bace2, Adgrg1, Bcl3, Lama3, Patl1, Zdhhc18, Inhba, Vsig2, Capn6, Sntg2, Prkg2, Pcdhb5, Trp53inp1, Trpm5, Slc4a4, Vamp7, Kdm6a, Uba7, Tab1, Tnpo1, Agbl5, Slc22a3, Fam135a, Map3k1, Dock10,
Tmem40, Nrtn, Nlrp9b, Tspan4, Ctdsp1, Prim1, Adamts5, Ccdc134, Lrch2, Nudt16, Sec61b, Fam20c, Ccl24, Ube2e3, Fcrla, Frzb, Cpa6, Gucy2f, Plscr4, Mageh1, Txnrd3, Nphp1, Csn2, Chml, Ccr4,
Tlr1, Ppm1j, Rgr, Ell3, Ceacam1, Cask, Ccr3, Ltbp2, Tnip3, Syt10, Ankdd1b, Cpne4, Prss45, Gjd4, Dact1, Jarid2, Cdhr1, Hoxa10, Ppp3cc, Slc16a8, Tmem229a, Plekha2, Acvr2b, CYP2J2, Itgam,
Tbx21, Rnf183, Vwa1, Hbp1, C15ORF27, Scgn, Pax6, Deptor, Tbpl2, Raver2, Grip2, Lrrc55, Hspb3, C14ORF180, Rasa4, Kank3, Sash1, Adcy8, Snx24, Sema6c, Garin5b, Cdkn1b, Lrp4, Abca1, Syt6,
Hrh2, Smarcad1, Pbx3, Gdpd4, Art1, C11ORF65, Derl3, Nmb, C1ORF234, TP53BP2, Lrp8, Sema3d, Trem2, Lgr4, Plxna3, Sdr42e1, Tbx6, Robo4, Wnt3, Cldn7, Plin2, Osr2, Nav1, Or1q1, Gpsm1,
Cdkn1a, Lgr5, Egf, Tle2, Dennd2b, Pknox1, Ablim3, Ctbp2, Fstl5, Syk, Lhfpl3, Rhobtb3, Dkk4, Rac2, Insyn2a, Igsf3, Npr1, Pcdh18, Eya3, Bard1, Pkn2, Eomes, Heyl, Pde1c, Dpys,
Dlx2, Plekha1, Pgap1, Col24a1, Pacsin2, Garin2, Cacng5, Alk, Chd1, Wnt7a, Mmd2, Krt14, Galnt4, Zbtb7c, Ano4, Zkscan5, Sox4, Fbxl7, Fzd5, Wiz, Cdhr5, Lancl3, Casp2, Sebox, Disp3,
Cnpy1, Kitl, Mmp25, Prss27, Tmod3, Vipr2, Adamts19, CXORF66, Ntn3, Pcdhga9, Sall1, Rasa2, Fosb, Cand2, Abl2, Yes1, Cdh4, Tspan15, Mitf, Il1b, Kctd21, Sall3, St6galnac3, Tm7sf3, Mxd3,
Med11, Mpeg1, Ankrd60, Gdpd3, Ppfibp1, Tbx2, Itga6, Kcnb2, Cln6, Cdcp1, Lrrc1, Dock7, Ankrd23, Scyl2, Ntn4, C11ORF96, Or10w1, Sp8, Gli3, Ccn2, Cd300a, Dll1, Hey2, Xrcc3, Th,
Lix1, Pcbp3, Inppl1, Ipo13, Zfp516, Myorg, Mrgprg, Chsy1, Fbln2, Gng4, C11ORF84, Ptpro, Cemip2, Sertad4, Cimap1c, Tjp1, Phf6, Gcnt1, Hycc1, Pitpnm3, Zfp518b, Dlx6, Zbtb40, Ly86, Scn10a,
Il1rn, Lonrf3, Adgrf4, Sema3c, Npffr2, Cldn5, Apoa1, Ccl11, Rgsl1, Alx3, Hmgxb4, Zfp82, CXORF23, LHFP, Trdn, Opn1mw, Csdc2, Filip1l, Apold1, Tnfaip8, Ntsr2, Fbxo30, Fn1, Igf1, Plin1,
Mtor, Ankrd34c, Fam184a, Dcx, Fgf8, Phf2, Lgr6, Prss36, Islr, Abcd3, Gnai3, Gjd2, SLCO1B3, Akap13, Fabp7, Sack1b, CYP21A2, Ankfn1, Omp, Tmem168, Ankrd45, Kifc3, Otop2, Gabrr2, Otud6a,
Stxbp3

Down-regulated or lower (300):
Ncaph2, Aurka, Spryd3, Rpl10, Smarca2, Hmx3, Maea, ZNF483, Adam15, Mrpl35, Dad1, Sez6l2, P4hb, St8sia3, Adam23, E2f3, Cox7a2l, Psma6, Specc1, Mcam, Rnf112, Cmtm4, Donson, Flot2, Nae1,
Hspb8, Alg2, FAM127C, B4galt3, Rps11, Rps24, Suclg1, Etfa, Gps1, Nap1l2, Ywhab, Slc30a9, Ndn, Cnr1, Kifc2, Bcl2l2, Phf1, Lmtk3, Kazn, Sin3b, Tor1aip2, Rab24, Cacna2d3, Actr10, Vti1b,
Gramd1a, Mapk8ip1, Rnf130, Rab27b, Cpeb2, Haghl, LOC100129361, KIAA0930, Pglyrp1, Med12l, Usp33, Zdbf2, Uhmk1, Gmfb, G3bp2, Bin1, Slain1, Kif5c, Rpl24, Resp18, Tafa5, Acsl1, Gsk3b, Hpca, Leprotl1,
Csrp1, Six3, Dop1b, Acot13, Ephb2, Nckipsd, Klf7, Mapk9, Itfg1, Aff3, Cops6, Chga, Sart3, Ap2m1, Cyfip2, Ptges3, Rph3a, Spock1, Ptpn5, Pdcl3, Trim3, Usp14, Stmn4, Srsf11, Sfn,
Olfm2, Abca3, Flnb, Rps23, Tpt1, Poglut1, Bend6, Uchl1, Abhd14b, Sema4f, Rps6, Septin10, Tspan6, Ankrd24, Vdac3, Ubfd1, Slc9a6, Wnt9a, Ranbp1, Plscr3, Stoml2, Mrpl20, Ndufa12, Ece2, Dnaja2,
Stim1, Sult4a1, Arrdc3, Mycbp2, Ndufa6, Rpl8, Sst, Eef2, Klhdc10, Tm2d3, Eif4g3, RPS4Y1, Hspbp1, Gpr37, Htr1b, Sumo1, Gas6, Slc25a11, Armc9, Tagln3, Capzb, Tcea2, Frmd5, Gnpat, Sucla2,
Rps7, Enpp5, Ssbp3, Fam135b, Rragb, Agrn, H2az1, Adgrl2, Eif2b1, Ndufs1, Klc2, Herc2, Snap47, Gabbr2, Dnaja3, Idh3b, Lrpprc, Magee1, Kidins220, Esd, Kcnab1, Kif1a, Nipa1, Omg, Nudt11,
Mib2, Rbms3, Endod1, Kif22, Nckap1, Psmb1, Jund, Ik, Fzr1, Dync1li2, Actr3, E2f6, Ndufv2, Slc72a1, Stat5a, Atp5if1, Tro, Dgcr2, Ecel1, Grin3a, Acta1, Hspe1, Ncald, ZNF358, Nit2,
Rpl26, Rps16, Ephb6, Scn4b, Mfsd6, Hoxd9, Rpl6, Alcam, Ran, Edf1, Ndufs8, Pafah1b1, Iqsec1, Phyhip, Tmeff1, Tppp3, Slit2, Adprh, Apbb1ip, Dusp26, Cdh7, Tomm34, Cd99l2, Slc24a2, Idh3g,
Syngr3, Isca1, Hspd1, Megf8, Ids, Ptprcap, Rps8, Vat1l, Tprg1l, Gng11, Stmn3, Clcn6, Mapk8ip2, Atg4b, Ssh3, Prkca, Anln, Hgsnat, Ubr4, Ccdc136, Pdk3, Dip2a, Kndc1, Timm8b, Cer1,
Skp1, Zdhhc20, Nsg1, Epha8, Dvl1, Dbnl, Lynx1, Dhrs1, Reep5, Rpl27a, Map4k2, Sgtb, Pgm2l1, Nefl, Atp8a2, Ankrd13d, Abca2, Slc25a33, Rab9b, Bcap31, Rab6b, Terf2ip, Akr7a5, Hmox2, Npas1,
Slc39a14, Fam98c, Hspa4l, Ola1, Atmin, Nmnat2, Lonp2, Chrna4, Syt2, Mcrip2, Nop56, Pex5l, Mmaa, Eml2, Hsph1, Guk1, Oprl1, Ogfod1, Nudc, Ndufb8, Npdc1, Slc35h1, Trim32, Pcsk1n, Ssr1
